Psora-4
Homo sapiens, DSigDB

Evidence: PubChem bioassay activity

Targets (6):
- TSHR (thyroid stimulating hormone receptor): Potency 25.1189 uM
- CYP2D6 (cytochrome P450 family 2 subfamily D member 6 (gene/pseudogene)): Potency 0.0501 uM
- CYP3A4 (cytochrome P450 family 3 subfamily A member 4): Potency 0.3981 uM
- CYP2C19 (cytochrome P450 family 2 subfamily C member 19): Potency 0.0631 uM
- CYP2C9 (cytochrome P450 family 2 subfamily C member 9): Potency 0.1 uM
- CYP1A2 (cytochrome P450 family 1 subfamily A member 2)
